Organism: Homo sapiens
Source: Gene Ontology annotations
Aspect: biological process
Evidence codes: IEA electronic annotation; IMP mutant phenotype

Genes annotated directly (2):
- DGKQ (diacylglycerol kinase theta): involved in, IMP PMID:24369117
- H6PD (hexose-6-phosphate dehydrogenase/glucose 1-dehydrogenase): involved in, IMP PMID:18628520; IMP PMID:23132696; IEA

Further genes annotated to more specific terms (5):
BMP2, BMP5, DKK3, REST, WNT4

GO term: regulation of cortisol biosynthetic process
Any process that modulates the frequency, rate or extent of cortisol biosynthetic process.
Identifier: GO:2000064
Synonyms: regulation of cortisol biosynthesis; regulation of cortisol formation; regulation of cortisol synthesis
Parent terms: is a regulation of ketone biosynthetic process; is a regulation of glucocorticoid biosynthetic process; is a regulation of alcohol biosynthetic process
Regulates: regulates cortisol biosynthetic process
Child terms with annotated genes: negative regulation of cortisol biosynthetic process (4); positive regulation of cortisol biosynthetic process (1)
